Organism: Homo sapiens
Source: Probes & Drugs

Targets (4):
- JAK1 (Janus kinase 1): biochemical pActivity 5.07
- JAK2 (Janus kinase 2): biochemical pActivity 6.34
- NPC1 (NPC intracellular cholesterol transporter 1): biochemical pActivity 5.4
- RAB9A (RAB9A, member RAS oncogene family): biochemical pActivity 5.45

Compound: PD242282
